# digestion

Organism: Sus scrofa
Source: Gene Ontology annotations
Aspect: biological process
Evidence codes: IEA electronic annotation; ISS sequence or structural similarity

The whole of the physical, chemical, and biochemical processes carried out by multicellular organisms to break down ingested nutrients into components that may be easily absorbed and directed into metabolism.

Genes annotated directly (1):
- DAO (D-amino acid oxidase): involved in, IEA; ISS

Genes annotated directly: involved in, IEA (6):
- CLPS (colipase)
- AKR1D1 (aldo-keto reductase family 1 member D1)
- UCN2 (urocortin 2)
- CLPSL2 (colipase like 2)
- CCK (cholecystokinin)
- CYP39A1 (cytochrome P450 family 39 subfamily A member 1)

Further genes annotated to more specific terms (43):
- VIL1 (villin 1)
- SLC35G1 (solute carrier family 35 member G1)
- UGCG (UDP-glucose ceramide glucosyltransferase)
- VSIG1 (V-set and immunoglobulin domain containing 1)
- HSPB1 (heat shock protein family B (small) member 1)
- SLC26A7 (solute carrier family 26 member 7)
- AQP5 (aquaporin 5)
- NPC1L1 (NPC1 like intracellular cholesterol transporter 1)
- CHRM1 (cholinergic receptor muscarinic 1)
- NPPC (natriuretic peptide C)
- TLR9 (toll like receptor 9)
- TIFAB (TIFA inhibitor)
- SLC4A9 (solute carrier family 4 member 9)
- LEP (leptin)
- IL10RA (interleukin 10 receptor subunit alpha)
- STRAP (serine/threonine kinase receptor associated protein)
- CEL (carboxyl ester lipase)
- FOLH1B (folate hydrolase 1B)
- PLS1 (plastin 1)
- NPC1 (NPC intracellular cholesterol transporter 1)
- LIMA1 (LIM domain and actin binding 1)
- SOX9 (SRY-box transcription factor 9)
- TFF3 (trefoil factor 3)
- INAVA (innate immunity activator)
- EZR (ezrin)
- CHRM5 (cholinergic receptor muscarinic 5)
- FABP2 (fatty acid binding protein 2)
- SLC5A1 (solute carrier family 5 member 1)
- HRH2 (histamine receptor H2)
- NEUROG1 (neurogenin 1)
- F11R (F11 receptor)
- TFF2 (trefoil factor 2)
- PBLD (phenazine biosynthesis like protein domain containing)
- CHRM3 (cholinergic receptor muscarinic 3)
- TFF1 (trefoil factor 1)
- NPR2 (natriuretic peptide receptor 2)
- KCNQ1 (potassium voltage-gated channel subfamily Q member 1)
- ENPP7 (ectonucleotide pyrophosphatase/phosphodiesterase 7)
- AQP1 (aquaporin 1)
- CRACD (capping protein inhibiting regulator of actin dynamics)
- MDK (midkine)
- TLR4 (toll like receptor 4)
- RBP4 (retinol binding protein 4)

Identifier: GO:0007586
Parent terms: is a multicellular organismal process
Child terms with annotated genes: digestive system process (42); lipid digestion (5)
